PMC10291819-13287 2023 3380 MOESM11 ESM.pdf-62-HOXD10 HOXD10
Homo sapiens, Enrichr library Rummagene transcription factors

Study: PMC10291819
Set type: gene sets mined from supplementary tables of open-access papers
Resource: https://rummagene.com/

Genes (32):
- ACTG2 (actin gamma 2, smooth muscle)
- ALDH1A1 (aldehyde dehydrogenase 1 family member A1)
- ATP6V0A4 (ATPase H+ transporting V0 subunit a4)
- BRINP3 (BMP/retinoic acid inducible neural specific 3)
- CADM1 (cell adhesion molecule 1)
- CHRM3 (cholinergic receptor muscarinic 3)
- CPXM1 (carboxypeptidase X, M14 family member 1)
- CXADR (CXADR cell adhesion molecule)
- DPP10 (dipeptidyl peptidase like 10)
- DSC2 (desmocollin 2)
- DSC3 (desmocollin 3)
- DSG3 (desmoglein 3)
- EEF1A2 (eukaryotic translation elongation factor 1 alpha 2)
- GCNT2 (glucosaminyl (N-acetyl) transferase 2 (I blood group))
- GPR37 (G protein-coupled receptor 37)
- GPRC5D (G protein-coupled receptor class C group 5 member D)
- GRID2 (glutamate ionotropic receptor delta type subunit 2)
- HOXA13 (homeobox A13)
- KDR (kinase insert domain receptor)
- KRT8 (keratin 8)
- LRRTM3 (leucine rich repeat transmembrane neuronal 3)
- MYRF (myelin regulatory factor)
- NDST3 (N-deacetylase and N-sulfotransferase 3)
- NOS1AP (nitric oxide synthase 1 adaptor protein)
- NPPB (natriuretic peptide B)
- PARM1 (prostate androgen-regulated mucin-like protein 1)
- SLC35F3 (solute carrier family 35 member F3)
- SORCS1 (sortilin related VPS10 domain containing receptor 1)
- SULT1E1 (sulfotransferase family 1E member 1)
- TBX20 (T-box transcription factor 20)
- TFAP2A (transcription factor AP-2 alpha)
- VANGL2 (VANGL planar cell polarity protein 2)
